# Thoracic hypoplasia

Organism: Homo sapiens
Source: Human Phenotype Ontology gene annotations

Genes with this phenotype in their diseases (47):
- BMPER (BMP binding endothelial regulator): diaphanospondylodysostosis (OMIM:608022)
- CCN2 (cellular communication network factor 2): kyphomelic dysplasia (OMIM:211350)
- CFAP410 (cilia and flagella associated protein 410): axial spondylometaphyseal dysplasia (OMIM:602271)
- COL11A1 (collagen type XI alpha 1 chain): fibrochondrogenesis 1 (OMIM:228520)
- COL11A2 (collagen type XI alpha 2 chain): fibrochondrogenesis 2 (OMIM:614524, 2/2)
- COL1A1 (collagen type I alpha 1 chain): osteogenesis imperfecta type 2 (OMIM:166210, 1/1)
- COL1A2 (collagen type I alpha 2 chain): osteogenesis imperfecta type 2 (OMIM:166210, 1/1)
- COL2A1 (collagen type II alpha 1 chain): Torrance type platyspondylic dysplasia (OMIM:151210, 2/2)
- CSPP1 (centrosome and spindle pole associated protein 1): Joubert syndrome with Jeune asphyxiating thoracic dystrophy (ORPHA:397715, occasional)
- DDR2 (discoidin domain receptor tyrosine kinase 2): spondyloepimetaphyseal dysplasia-short limb-abnormal calcification syndrome (OMIM:271665)
- DDRGK1 (DDRGK domain containing 1): Spondyloepimetaphyseal dysplasia, Shohat type (ORPHA:93352, frequent)
- DLK1 (delta like non-canonical Notch ligand 1): Kagami-Ogata syndrome due to maternal 14q32.2 hypermethylation (ORPHA:254534, very frequent); Kagami-Ogata syndrome due to maternal 14q32.2 microdeletion (ORPHA:254528, very frequent); Kagami-Ogata syndrome due to paternal uniparental disomy of chromosome 14 (ORPHA:96334, frequent)
- DST (dystonin): lethal congenital contracture syndrome 12 (OMIM:621511, 2/3)
- DYNC2H1 (dynein cytoplasmic 2 heavy chain 1): asphyxiating thoracic dystrophy 3 (OMIM:613091)
- FAM20C (FAM20C golgi associated secretory pathway kinase): lethal osteosclerotic bone dysplasia (OMIM:259775, 6/7)
- FGF4 (fibroblast growth factor 4): Short-Rib Thoracic Dysplasia 22 without Polydactyly (OMIM:621260, 2/2)
- FGFR3 (fibroblast growth factor receptor 3): thanatophoric dysplasia type 1 (OMIM:187600, 1/1); achondroplasia (OMIM:100800, 1/1); Achondroplasia (ORPHA:15, occasional)
- FLNA (filamin A): Melnick-Needles syndrome (OMIM:309350, 1/1)
- FLNB (filamin B): Atelosteogenesis type III (ORPHA:56305, occasional); Atelosteogenesis type I (ORPHA:1190, frequent); atelosteogenesis type I (OMIM:108720, 1/1)
- GBA1 (glucosylceramidase beta 1): Gaucher disease perinatal lethal (OMIM:608013)
- GNE (glucosamine (UDP-N-acetyl)-2-epimerase/N-acetylmannosamine kinase): sialuria (OMIM:269921)
- HSD17B4 (hydroxysteroid 17-beta dehydrogenase 4): d-bifunctional protein deficiency (OMIM:261515)
- HSPG2 (heparan sulfate proteoglycan 2): Silverman-Handmaker type dyssegmental dysplasia (OMIM:224410, 2/2)
- IFT140 (intraflagellar transport 140): short-rib thoracic dysplasia 9 with or without polydactyly (OMIM:266920, 2/2)
- IFT172 (intraflagellar transport 172): short-rib thoracic dysplasia 10 with or without polydactyly (OMIM:615630)
- IFT43 (intraflagellar transport 43): short-rib thoracic dysplasia 18 with polydactyly (OMIM:617866, 2/2)
- IFT81 (intraflagellar transport 81): short-rib thoracic dysplasia 19 with or without polydactyly (OMIM:617895)
- IL6ST (interleukin 6 cytokine family signal transducer): Stuve-Wiedemann syndrome 2 (OMIM:619751, 1/6)
- KIAA0586 (KIAA0586): Joubert syndrome with Jeune asphyxiating thoracic dystrophy (ORPHA:397715, occasional)
- KIAA0753 (KIAA0753): short-rib thoracic dysplasia 21 without polydactyly (OMIM:619479, 4/4)
- LBR (lamin B receptor): Greenberg dysplasia (OMIM:215140, 1/1); regressive spondylometaphyseal dysplasia (OMIM:618019, 1/1)
- MATN3 (matrilin 3): spondyloepimetaphyseal dysplasia, matrilin-3 type (OMIM:608728, 1/5); Spondyloepimetaphyseal dysplasia, matrilin-3 type (ORPHA:156728, occasional)
- MEG3 (maternally expressed 3): Kagami-Ogata syndrome due to maternal 14q32.2 hypermethylation (ORPHA:254534, very frequent); Kagami-Ogata syndrome due to maternal 14q32.2 microdeletion (ORPHA:254528, very frequent); Kagami-Ogata syndrome due to paternal uniparental disomy of chromosome 14 (ORPHA:96334, frequent)
- MTOR (mechanistic target of rapamycin kinase): Macrocephaly-intellectual disability-neurodevelopmental disorder-small thorax syndrome (ORPHA:457485, occasional); macrocephaly-intellectual disability-neurodevelopmental disorder-small thorax syndrome (OMIM:616638, 4/4)
- MUSK (muscle associated receptor tyrosine kinase): fetal akinesia deformation sequence 1 (OMIM:208150)
- PIGA (phosphatidylinositol glycan anchor biosynthesis class A): multiple congenital anomalies-hypotonia-seizures syndrome 2 (OMIM:300868, 1/2)
- PIK3C2A (phosphatidylinositol-4-phosphate 3-kinase catalytic subunit type 2 alpha): oculocerebrodental syndrome (OMIM:618440)
- PTBP1 (polypyrimidine tract binding protein 1): STAD syndrome (OMIM:621495, 1/23)
- RTL1 (retrotransposon Gag like 1): Kagami-Ogata syndrome due to maternal 14q32.2 hypermethylation (ORPHA:254534, very frequent); Kagami-Ogata syndrome due to maternal 14q32.2 microdeletion (ORPHA:254528, very frequent); Kagami-Ogata syndrome due to paternal uniparental disomy of chromosome 14 (ORPHA:96334, frequent)
- SCN4A (sodium voltage-gated channel alpha subunit 4): congenital myopathy 22B (OMIM:620369, 1/10)
- SERPINH1 (serpin family H member 1): osteogenesis imperfecta type 10 (OMIM:613848, 1/1)
- SLC10A7 (solute carrier family 10 member 7): short stature, amelogenesis imperfecta, and skeletal dysplasia with scoliosis (OMIM:618363)
- SLC26A2 (solute carrier family 26 member 2): Atelosteogenesis type II (ORPHA:56304, frequent); atelosteogenesis type II (OMIM:256050)
- SLC35D1 (solute carrier family 35 member D1): schneckenbecken dysplasia (OMIM:269250, 2/2)
- SNRPB (small nuclear ribonucleoprotein polypeptides B and B1): cerebrocostomandibular syndrome (OMIM:117650)
- SOX9 (SRY-box transcription factor 9): campomelic dysplasia (OMIM:114290)
- TAPT1 (transmembrane anterior posterior transformation 1): complex lethal osteochondrodysplasia (OMIM:616897)

Further genes annotated to more specific terms (113):
- ABCC9 (ATP binding cassette subfamily C member 9)
- ACTA1 (actin alpha 1, skeletal muscle)
- ACTG2 (actin gamma 2, smooth muscle)
- ADAMTS3 (ADAM metallopeptidase with thrombospondin type 1 motif 3)
- AGRN (agrin)
- ATP7A (ATPase copper transporting alpha)
- B3GAT3 (beta-1,3-glucuronyltransferase 3)
- B4GALT7 (beta-1,4-galactosyltransferase 7)
- BCOR (BCL6 corepressor)
- BNIP1 (BCL2 interacting protein 1)
- CANT1 (calcium activated nucleotidase 1)
- CASR (calcium sensing receptor)
- CCBE1 (collagen and calcium binding EGF domains 1)
- CCDC47 (coiled-coil domain containing 47)
- CEP120 (centrosomal protein 120)
- CFL2 (cofilin 2)
- CHST3 (carbohydrate sulfotransferase 3)
- CILK1 (ciliogenesis associated kinase 1)
- CLCN7 (Cl-/H+ antiporter 7)
- CREB3L1 (cAMP responsive element binding protein 3 like 1)
- CRTAP (cartilage associated protein)
- CTSK (cathepsin K)
- CUL7 (cullin 7)
- DCHS1 (dachsous cadherin-related 1)
- DDX3X (DEAD-box helicase 3 X-linked)
- DLG3 (discs large MAGUK scaffold protein 3)
- DNAJC21 (DnaJ heat shock protein family (Hsp40) member C21)
- DONSON (DNA replication fork stabilization factor DONSON)
- DYNC2I1 (dynein 2 intermediate chain 1)
- DYNC2I2 (dynein 2 intermediate chain 2)
- DYNC2LI1 (dynein cytoplasmic 2 light intermediate chain 1)
- DYNLT2B (dynein light chain Tctex-type 2B)
- EVC (EvC ciliary complex subunit 1)
- EVC2 (EvC ciliary complex subunit 2)
- FAT4 (FAT atypical cadherin 4)
- FBN1 (fibrillin 1)
- FGFR2 (fibroblast growth factor receptor 2)
- GAD1 (glutamate decarboxylase 1)
- GLI1 (GLI family zinc finger 1)
- GNPTAB (N-acetylglucosamine-1-phosphate transferase subunits alpha and beta)
- GPX4 (glutathione peroxidase 4)
- HHAT (hedgehog acyltransferase)
- IFT122 (intraflagellar transport 122)
- IFT52 (intraflagellar transport 52)
- IFT80 (intraflagellar transport 80)
- IHH (Indian hedgehog signaling molecule)
- INPPL1 (inositol polyphosphate phosphatase like 1)
- INTU (inturned planar cell polarity protein)
- ITGA3 (integrin subunit alpha 3)
- KAT6A (lysine acetyltransferase 6A)
- KBTBD13 (kelch repeat and BTB domain containing 13)
- KCNJ8 (potassium inwardly rectifying channel subfamily J member 8)
- KLHL41 (kelch like family member 41)
- KYNU (kynureninase)
- LMNA (lamin A/C)
- LMOD3 (leiomodin 3)
- MBTPS2 (membrane bound transcription factor peptidase, site 2)
- MED12 (mediator complex subunit 12)
- MESD (mesoderm development LRP chaperone)
- MYOD1 (myogenic differentiation 1)
- MYPN (myopalladin)
- NAA10 (N-alpha-acetyltransferase 10, NatA catalytic subunit)
- NEB (nebulin)
- NEK1 (NIMA related kinase 1)
- NEK9 (NIMA related kinase 9)
- ORC6 (origin recognition complex subunit 6)
- OSTM1 (osteoclastogenesis associated transmembrane protein 1)
- PAM16 (presequence translocase associated motor 16)
- PAN2 (poly(A) specific ribonuclease subunit PAN2)
- PCGF2 (polycomb group ring finger 2)
- PCNT (pericentrin)
- PIGN (phosphatidylinositol glycan anchor biosynthesis class N)
- PIK3CA (phosphatidylinositol-4,5-bisphosphate 3-kinase catalytic subunit alpha)
- PLCB3 (phospholipase C beta 3)
- POLR3A (RNA polymerase III subunit A)
- POR (cytochrome p450 oxidoreductase)
- PPIB (peptidylprolyl isomerase B)
- PRKACA (protein kinase cAMP-activated catalytic subunit alpha)
- PRKACB (protein kinase cAMP-activated catalytic subunit beta)
- PTH1R (parathyroid hormone 1 receptor)
- PUF60 (poly(U) binding splicing factor 60)
- RMP64 (ribonuclease MRP subunit p64)
- RMRP (RNA component of mitochondrial RNA processing endoribonuclease)
- RPS19 (ribosomal protein S19)
- RUNX2 (RUNX family transcription factor 2)
- SBDS (SBDS ribosome maturation factor)
- SEC23A (SEC23 homolog A, COPII component)
- SKI (SKI proto-oncogene)
- SLC37A4 (solute carrier family 37 member 4)
- SLC9A6 (solute carrier family 9 member A6)
- SNX10 (sorting nexin 10)
- SRP54 (signal recognition particle 54)
- TAF4 (TATA-box binding protein associated factor 4)
- TBX5 (T-box transcription factor 5)
- TCIRG1 (T cell immune regulator 1, ATPase H+ transporting V0 subunit a3)
- TCTN2 (tectonic family member 2)
- TMCO1 (transmembrane and coiled-coil domains 1)
- TNFSF11 (TNF superfamily member 11)
- TOMM7 (translocase of outer mitochondrial membrane 7)
- TPM2 (tropomyosin 2)
- TPM3 (tropomyosin 3)
- TRIP11 (thyroid hormone receptor interactor 11)
- TRPV4 (transient receptor potential cation channel subfamily V member 4)
- TRPV6 (transient receptor potential cation channel subfamily V member 6)
- TTC21B (tetratricopeptide repeat domain 21B)
- TWIST1 (twist family bHLH transcription factor 1)
- UPF3B (UPF3B regulator of nonsense mediated mRNA decay)
- WDR11 (WD repeat domain 11)
- WDR19 (WD repeat domain 19)
- WDR35 (WD repeat domain 35)
- XYLT1 (xylosyltransferase 1)
- ZBTB20 (zinc finger and BTB domain containing 20)
- ZC4H2 (zinc finger C4H2-type containing)

Identifier: HP:0005257
Synonyms: Small chest; Small thorax
Parent terms: is a Abnormal thorax morphology
Child terms with annotated genes: Narrow chest (138); Unilateral chest hypoplasia (1)
